MYB (MYB proto-oncogene, transcription factor)
Homo sapiens, TFLink, small-scale evidence

Targets (202):
- ABCE1: chromatin immunoprecipitation assay, inferred by curator [GTRD, ReMap, TRED]; PMID 29126285, 27924024, 17202159
- ADA: chromatin immunoprecipitation assay, inferred by curator [GTRD, ReMap, TRED]; PMID 29126285, 27924024, 17202159
- ALOX5 (arachidonate 5-lipoxygenase): chromatin immunoprecipitation assay, inferred by curator [GTRD, TRED]; PMID 27924024, 17202159
- ANPEP: chromatin immunoprecipitation assay, inferred by curator [GTRD, TRED, TRRUST]; PMID 17202159, 29087512, 27924024, 10477683
- ATP2B1: chromatin immunoprecipitation assay, inferred by curator [GTRD, ReMap, TRED]; PMID 29126285, 27924024, 17202159
- BCL2: chromatin immunoprecipitation assay, inferred by curator [GTRD, ReMap, TRED, TRRUST]; PMID 20659323, 29126285, 16088151, 27924024, 17202159, 29087512 and 1 more
- BCL2L1: chromatin immunoprecipitation assay, inferred by curator [GTRD, ReMap, TRED]; PMID 29126285, 27924024, 17202159
- BCL6: chromatin immunoprecipitation assay, inferred by curator [GTRD, ReMap, TRED]; PMID 29126285, 27924024, 17202159
- BCLAF1: chromatin immunoprecipitation assay, inferred by curator [GTRD, ReMap, TRED]; PMID 29126285, 27924024, 17202159
- BTG2 (BTG anti-proliferation factor 2): chromatin immunoprecipitation assay, inferred by curator [GTRD, ReMap, TRED]; PMID 29126285, 27924024, 17202159
- BUB1B: chromatin immunoprecipitation assay, inferred by curator [GTRD, ReMap, TRED]; PMID 29126285, 27924024, 17202159
- C1QBP: chromatin immunoprecipitation assay, inferred by curator [GTRD, TRED]; PMID 27924024, 17202159
- CA7: inferred by curator [TRED]; PMID 17202159
- CBS: inferred by curator [TRED]; PMID 17202159
- CCNA1: chromatin immunoprecipitation assay, electrophoretic mobility shift assay, inferred by curator [HTRI, ReMap, TRED, TRRUST]; PMID 29126285, 10590070, 17202159, 29087512, 22900683
- CCT5: chromatin immunoprecipitation assay, inferred by curator [GTRD, ReMap, TRED]; PMID 29126285, 27924024, 17202159
- CD34: chromatin immunoprecipitation assay, inferred by curator [GTRD, TRED, TRRUST]; PMID 17202159, 7523384, 29087512, 27924024
- CD4: chromatin immunoprecipitation assay, inferred by curator [GTRD, ReMap, TRED, TRRUST]; PMID 29126285, 11287612, 27924024, 17202159, 29087512
- CD5: chromatin immunoprecipitation assay, inferred by curator [GTRD, ReMap, TRED]; PMID 29126285, 27924024, 17202159
- CDC34: chromatin immunoprecipitation assay, inferred by curator [ReMap, TRED]; PMID 29126285, 17202159
- CDC5L: chromatin immunoprecipitation assay, inferred by curator [GTRD, ReMap, TRED]; PMID 29126285, 27924024, 17202159
- CDC7: chromatin immunoprecipitation assay, inferred by curator [GTRD, ReMap, TRED]; PMID 29126285, 27924024, 17202159
- CDK1: chromatin immunoprecipitation assay, inferred by curator [GTRD, ReMap, TRED]; PMID 29126285, 27924024, 17202159
- CDK9: chromatin immunoprecipitation assay, inferred by curator [GTRD, ReMap, TRED]; PMID 29126285, 27924024, 17202159
- CDO1: chromatin immunoprecipitation assay, inferred by curator [GTRD, ReMap, TRRUST]; PMID 29087512, 18033314, 29126285, 27924024
- CEBPA: chromatin immunoprecipitation assay, inferred by curator [GTRD, ReMap, TRED, TRRUST]; PMID 10706719, 29126285, 27924024, 17202159, 29087512
- CENPF: chromatin immunoprecipitation assay, inferred by curator [GTRD, ReMap, TRED]; PMID 29126285, 27924024, 17202159
- CHAT (choline O-acetyltransferase): chromatin immunoprecipitation assay, inferred by curator [ReMap, TRED]; PMID 29126285, 17202159
- CIB2: chromatin immunoprecipitation assay, inferred by curator [GTRD, ReMap, TRED]; PMID 29126285, 27924024, 17202159
- CLEC4G: chromatin immunoprecipitation assay, inferred by curator [GTRD, TRRUST]; PMID 29087512, 27924024, 19111020
- CLN5 (CLN5 lysosomal BMP synthase): chromatin immunoprecipitation assay, inferred by curator [GTRD, TRED]; PMID 27924024, 17202159
- CLNS1A: chromatin immunoprecipitation assay, inferred by curator [GTRD, ReMap, TRED]; PMID 29126285, 27924024, 17202159
- CLU: chromatin immunoprecipitation assay, inferred by curator [GTRD, TRED]; PMID 27924024, 17202159
- COL1A1 (collagen type I alpha 1 chain): chromatin immunoprecipitation assay, inferred by curator [GTRD, TRED, TRRUST]; PMID 17202159, 29087512, 27924024, 9989795
- COL1A2: inferred by curator [TRRUST]; PMID 29087512, 9989795
- CREBBP: chromatin immunoprecipitation assay, inferred by curator [GTRD, ReMap, TRED]; PMID 29126285, 27924024, 17202159
- CSF1 (colony stimulating factor 1): chromatin immunoprecipitation assay, inferred by curator [GTRD, TRED]; PMID 27924024, 17202159
- CSF3R: chromatin immunoprecipitation assay, inferred by curator [GTRD, TRRUST]; PMID 29087512, 27924024, 7964503
- CSRP1: chromatin immunoprecipitation assay, inferred by curator [GTRD, TRED]; PMID 27924024, 17202159
- CTSG: chromatin immunoprecipitation assay, inferred by curator [GTRD, ORegAnno, ReMap, TRRUST]; PMID 29126285, 26578589, 16019164, 27924024, 29087512
- CTSH: chromatin immunoprecipitation assay, inferred by curator [GTRD, TRED]; PMID 27924024, 17202159
- CTSO: inferred by curator [TRED]; PMID 17202159
- DAP3: chromatin immunoprecipitation assay, inferred by curator [GTRD, TRED]; PMID 27924024, 17202159
- DEK: chromatin immunoprecipitation assay, inferred by curator [GTRD, ReMap, TRED]; PMID 29126285, 27924024, 17202159
- DHRS2: inferred by curator [TRED, TRRUST]; PMID 17202159, 15105423, 29087512
- DKC1: chromatin immunoprecipitation assay, inferred by curator [GTRD, ReMap, TRED]; PMID 29126285, 27924024, 17202159
- EBNA1BP2: chromatin immunoprecipitation assay, inferred by curator [GTRD, TRED]; PMID 27924024, 17202159
- EED: chromatin immunoprecipitation assay, inferred by curator [GTRD, ReMap, TRED]; PMID 29126285, 27924024, 17202159
- EEF1B2: chromatin immunoprecipitation assay, inferred by curator [GTRD, ReMap, TRED]; PMID 29126285, 27924024, 17202159
- EGFR: inferred by curator [TRED]; PMID 17202159
- EGR1: chromatin immunoprecipitation assay, inferred by curator [GTRD, ReMap, TRED]; PMID 29126285, 27924024, 17202159
- EIF2S1: chromatin immunoprecipitation assay, inferred by curator [GTRD, ReMap, TRED]; PMID 29126285, 27924024, 17202159
- ELANE: chromatin immunoprecipitation assay, inferred by curator [GTRD, TRED, TRRUST]; PMID 17202159, 16247445, 29087512, 27924024
- ELK1: chromatin immunoprecipitation assay, inferred by curator [GTRD, ReMap, TRED]; PMID 29126285, 27924024, 17202159
- EMG1: chromatin immunoprecipitation assay, inferred by curator [GTRD, ReMap, TRED]; PMID 29126285, 27924024, 17202159
- EPCAM: chromatin immunoprecipitation assay, inferred by curator [GTRD, TRED]; PMID 27924024, 17202159
- ERBB2: chromatin immunoprecipitation assay, inferred by curator [GTRD, ReMap, TRED, TRRUST]; PMID 29126285, 2577338, 27924024, 17202159, 29087512
- EXO1: chromatin immunoprecipitation assay, inferred by curator [GTRD, ReMap, TRED]; PMID 29126285, 27924024, 17202159
- EZH2: chromatin immunoprecipitation assay, inferred by curator [GTRD, ReMap, TRED]; PMID 29126285, 27924024, 17202159
- F3: chromatin immunoprecipitation assay, inferred by curator [GTRD, ReMap, TRED]; PMID 29126285, 27924024, 17202159
- FAM216A: chromatin immunoprecipitation assay, inferred by curator [GTRD, ReMap, TRED]; PMID 29126285, 27924024, 17202159
- FAS: chromatin immunoprecipitation assay, inferred by curator [GTRD, ReMap, TRED]; PMID 29126285, 27924024, 17202159
- FCAR: chromatin immunoprecipitation assay, inferred by curator [GTRD, TRED]; PMID 27924024, 17202159
- FGF13: inferred by curator [TRED]; PMID 17202159
- FGF2: inferred by curator [TRED]; PMID 17202159
- GAGE5 (G antigen 5): inferred by curator [TRED]; PMID 17202159
- GART: chromatin immunoprecipitation assay, inferred by curator [GTRD, ReMap, TRED]; PMID 29126285, 27924024, 17202159
- GATA1: chromatin immunoprecipitation assay, inferred by curator [GTRD, TRED]; PMID 27924024, 17202159
- GATA2: chromatin immunoprecipitation assay, inferred by curator [GTRD, TRED]; PMID 27924024, 17202159
- GATA3 (GATA binding protein 3): chromatin immunoprecipitation assay, inferred by curator [GTRD, ReMap, TRRUST]; PMID 27924024, 29087512, 29126285, 20484083
- GOT1: chromatin immunoprecipitation assay, inferred by curator [GTRD, ReMap, TRED]; PMID 29126285, 27924024, 17202159
- GSTM1 (glutathione S-transferase mu 1): chromatin immunoprecipitation assay, inferred by curator [ReMap, TRED, TRRUST]; PMID 14576818, 17202159, 29087512, 29126285
- GTF2H3: chromatin immunoprecipitation assay, inferred by curator [GTRD, ReMap, TRED]; PMID 29126285, 27924024, 17202159
- HAT1: chromatin immunoprecipitation assay, inferred by curator [GTRD, ReMap, TRED]; PMID 29126285, 27924024, 17202159
- HHEX (hematopoietically expressed homeobox): chromatin immunoprecipitation assay, inferred by curator [GTRD, TRED]; PMID 27924024, 17202159
- HHLA1: chromatin immunoprecipitation assay, inferred by curator [GTRD, ReMap, TRED]; PMID 29126285, 27924024, 17202159
- HMGB1: chromatin immunoprecipitation assay, inferred by curator [GTRD, ReMap, TRED]; PMID 29126285, 27924024, 17202159
- HMGB2: chromatin immunoprecipitation assay, inferred by curator [GTRD, ReMap, TRED]; PMID 29126285, 27924024, 17202159
- HMMR: chromatin immunoprecipitation assay, inferred by curator [GTRD, ReMap, TRED]; PMID 29126285, 27924024, 17202159
- HNRNPR: chromatin immunoprecipitation assay, inferred by curator [GTRD, ReMap, TRED]; PMID 29126285, 27924024, 17202159
- HRH1: chromatin immunoprecipitation assay, inferred by curator [GTRD, TRRUST]; PMID 27924024, 29087512, 24535227
- HSPA4 (heat shock protein family A (Hsp70) member 4): chromatin immunoprecipitation assay, inferred by curator [GTRD, ReMap, TRED]; PMID 29126285, 27924024, 17202159
- HSPA9: chromatin immunoprecipitation assay, inferred by curator [GTRD, ReMap, TRED]; PMID 29126285, 27924024, 17202159
- HSPD1 (heat shock protein family D (Hsp60) member 1): chromatin immunoprecipitation assay, inferred by curator [GTRD, TRED]; PMID 27924024, 17202159
- ICAM1: chromatin immunoprecipitation assay, inferred by curator [GTRD, ReMap, TRRUST]; PMID 27924024, 29087512, 29126285, 21953443
- IGF1: chromatin immunoprecipitation assay, inferred by curator [GTRD, ReMap, TRED]; PMID 29126285, 27924024, 17202159
- IGF1R: chromatin immunoprecipitation assay, inferred by curator [GTRD, ReMap, TRED]; PMID 29126285, 27924024, 17202159
- IGFBP5: chromatin immunoprecipitation assay, inferred by curator [GTRD, ReMap, TRED]; PMID 29126285, 27924024, 17202159
- IL15: chromatin immunoprecipitation assay, inferred by curator [GTRD, ReMap, TRRUST]; PMID 29087512, 29126285, 27924024, 11675351
- IL7 (interleukin 7): chromatin immunoprecipitation assay, inferred by curator [ReMap, TRRUST]; PMID 29087512, 29126285, 11675351
- INTS7: chromatin immunoprecipitation assay, inferred by curator [GTRD, ReMap, TFactS_via_DoRothea]; PMID 18213392, 22761861, 29126285, 27924024
- ITGB3: chromatin immunoprecipitation assay, inferred by curator [GTRD, ReMap, TRED]; PMID 29126285, 27924024, 17202159
- KCNH4: chromatin immunoprecipitation assay, inferred by curator [GTRD, ReMap, TRED]; PMID 29126285, 27924024, 17202159
- KCNH8: chromatin immunoprecipitation assay, inferred by curator [ReMap, TRED]; PMID 29126285, 17202159
- KCNMA1: chromatin immunoprecipitation assay, inferred by curator [GTRD, TRED]; PMID 27924024, 17202159
- KCNMB1: inferred by curator [TRED]; PMID 17202159
- KLF1: chromatin immunoprecipitation assay, inferred by curator [HTRI, TRRUST]; PMID 20686118, 29087512, 22900683
- KNTC1 (kinetochore associated 1): chromatin immunoprecipitation assay, inferred by curator [GTRD, ReMap, TRED]; PMID 29126285, 27924024, 17202159
- LCK: chromatin immunoprecipitation assay, inferred by curator [GTRD, ReMap, TRED, TRRUST]; PMID 29126285, 27924024, 7970721, 17202159, 29087512
- LMO2: chromatin immunoprecipitation assay, inferred by curator [GTRD, HTRI, ReMap, TRRUST]; PMID 20686118, 29126285, 27924024, 29087512, 22900683
- LOC102724560: inferred by curator [TRED]; PMID 17202159
- MAD2L1: chromatin immunoprecipitation assay, inferred by curator [GTRD, ReMap, TRED]; PMID 29126285, 27924024, 17202159
- MAT2A: chromatin immunoprecipitation assay, inferred by curator [GTRD, ReMap, TRED, TRRUST]; PMID 29126285, 11115410, 27924024, 17202159, 29087512, 11427482
- MCAM: chromatin immunoprecipitation assay, inferred by curator [GTRD, ReMap, TRED]; PMID 29126285, 27924024, 17202159
- MCM3: chromatin immunoprecipitation assay, inferred by curator [GTRD, ReMap, TRED]; PMID 29126285, 27924024, 17202159
- MCM7: chromatin immunoprecipitation assay, inferred by curator [GTRD, ReMap, TRED]; PMID 29126285, 27924024, 17202159
- MNDA: chromatin immunoprecipitation assay, inferred by curator [GTRD, TRED]; PMID 27924024, 17202159
- MPO (myeloperoxidase): chromatin immunoprecipitation assay, inferred by curator [GTRD, TRED]; PMID 27924024, 17202159
- MRPL19: chromatin immunoprecipitation assay, inferred by curator [GTRD, ReMap, TRED]; PMID 29126285, 27924024, 17202159
- MRPL3: chromatin immunoprecipitation assay, inferred by curator [GTRD, ReMap, TRED]; PMID 29126285, 27924024, 17202159
- MRPL38: chromatin immunoprecipitation assay, inferred by curator [GTRD, ReMap, TRED]; PMID 29126285, 27924024, 17202159
- MYB: chromatin immunoprecipitation assay, electrophoretic mobility shift assay, inferred by curator [GTRD, HTRI, ReMap, TRED, TRRUST]; PMID 29126285, 27924024, 17202159, 29087512, 22900683, 7655015
- MYBBP1A (MYB binding protein 1a): chromatin immunoprecipitation assay, inferred by curator [GTRD, ReMap, TRED]; PMID 29126285, 27924024, 17202159
- MYC: chromatin immunoprecipitation assay, inferred by curator [FANTOM4_via_DoRothEA, GTRD, IntAct_via_DoRothEA, ReMap, TRED, TRRUST]; PMID 29126285, 20802522, 1594249, 24234451, 16088151, 20211142 and 6 more
- MZF1: chromatin immunoprecipitation assay, inferred by curator [GTRD, ReMap, TRRUST]; PMID 29087512, 29126285, 27924024, 7565760
- NAE1: chromatin immunoprecipitation assay, inferred by curator [GTRD, ReMap, TRED]; PMID 29126285, 27924024, 17202159
- NFYC: chromatin immunoprecipitation assay, inferred by curator [GTRD, ReMap, TRED]; PMID 29126285, 27924024, 17202159
- NME1: chromatin immunoprecipitation assay, inferred by curator [GTRD, ReMap, TRED]; PMID 29126285, 27924024, 17202159
- NME2: chromatin immunoprecipitation assay, inferred by curator [GTRD, ReMap, TRED]; PMID 29126285, 27924024, 17202159
- NMU: inferred by curator [TRED, TRRUST]; PMID 17202159, 15187020, 29087512
- NOL3: chromatin immunoprecipitation assay, inferred by curator [GTRD, ReMap, TRED]; PMID 29126285, 27924024, 17202159
- NOLC1: chromatin immunoprecipitation assay, inferred by curator [GTRD, ReMap, TRED]; PMID 29126285, 27924024, 17202159
- NPM1: chromatin immunoprecipitation assay, inferred by curator [GTRD, TRED]; PMID 27924024, 17202159
- NR3C1: chromatin immunoprecipitation assay, inferred by curator [GTRD, HTRI, ReMap, TRRUST]; PMID 16263717, 29126285, 22516378, 27924024, 29087512, 22900683
- NRAS: chromatin immunoprecipitation assay, inferred by curator [GTRD, ReMap, TRED]; PMID 29126285, 27924024, 17202159
- NTRK1: chromatin immunoprecipitation assay, inferred by curator [GTRD, ReMap, TRED]; PMID 29126285, 27924024, 17202159
- NUCLEOLIN: chromatin immunoprecipitation assay, inferred by curator [GTRD, TRED]; PMID 27924024, 17202159
- NUDT6: chromatin immunoprecipitation assay, inferred by curator [GTRD, ReMap, TRED]; PMID 29126285, 27924024, 17202159
- ODC1: chromatin immunoprecipitation assay, inferred by curator [GTRD, ReMap, TRED]; PMID 29126285, 27924024, 17202159
- PA2G4: chromatin immunoprecipitation assay, inferred by curator [GTRD, ReMap, TRED]; PMID 29126285, 27924024, 17202159
- PAGE1: inferred by curator [TRED]; PMID 17202159
- PAICS (phosphoribosylaminoimidazole carboxylase and phosphoribosylaminoimidazolesuccinocarboxamide synthase): chromatin immunoprecipitation assay, inferred by curator [GTRD, ReMap, TRED]; PMID 29126285, 27924024, 17202159
- PARP1: chromatin immunoprecipitation assay, inferred by curator [GTRD, ReMap, TRED]; PMID 29126285, 27924024, 17202159
- PCNA: chromatin immunoprecipitation assay, inferred by curator [GTRD, ReMap, TRED]; PMID 29126285, 27924024, 17202159
- PDCD4: chromatin immunoprecipitation assay, inferred by curator [GTRD, ReMap, TRRUST]; PMID 29087512, 29126285, 27924024, 23606399
- PDE4DIP: chromatin immunoprecipitation assay, inferred by curator [GTRD, TRED]; PMID 27924024, 17202159
- PLA2G6 (phospholipase A2 group VI): chromatin immunoprecipitation assay, inferred by curator [GTRD, TRED]; PMID 27924024, 17202159
- POLA2: chromatin immunoprecipitation assay, inferred by curator [GTRD, ReMap, TRED]; PMID 29126285, 27924024, 17202159
- PPP1R7: chromatin immunoprecipitation assay, inferred by curator [GTRD, ReMap, TRED]; PMID 29126285, 27924024, 17202159
- PSAT1: chromatin immunoprecipitation assay, inferred by curator [GTRD, ReMap, TRED]; PMID 29126285, 27924024, 17202159
- PSG1: inferred by curator [TRED]; PMID 17202159
- PSMD14: chromatin immunoprecipitation assay, inferred by curator [GTRD, TRED]; PMID 27924024, 17202159
- PTCRA: chromatin immunoprecipitation assay, inferred by curator [GTRD, ReMap, TRED]; PMID 29126285, 27924024, 17202159
- PTGS1: inferred by curator [TRED]; PMID 17202159
- PTGS2: chromatin immunoprecipitation assay, inferred by curator [GTRD, ReMap, TRED]; PMID 29126285, 27924024, 17202159
- PTPA: chromatin immunoprecipitation assay, inferred by curator [GTRD, ReMap, TRED]; PMID 29126285, 27924024, 17202159
- PTPRC: chromatin immunoprecipitation assay, inferred by curator [GTRD, TRED]; PMID 27924024, 17202159
- PUM3: chromatin immunoprecipitation assay, inferred by curator [GTRD, ReMap, TRED]; PMID 29126285, 27924024, 17202159
- RAD51: chromatin immunoprecipitation assay, inferred by curator [GTRD, ReMap, TRED]; PMID 29126285, 27924024, 17202159
- RAG2: chromatin immunoprecipitation assay, inferred by curator [GTRD, ReMap, TRED, TRRUST]; PMID 12044781, 29126285, 27924024, 17202159, 29087512
- RANBP1: chromatin immunoprecipitation assay, inferred by curator [GTRD, TRED]; PMID 27924024, 17202159
- RBL1: chromatin immunoprecipitation assay, inferred by curator [GTRD, ReMap, TRED]; PMID 29126285, 27924024, 17202159
- RBMX: chromatin immunoprecipitation assay, inferred by curator [GTRD, ReMap, TRED]; PMID 29126285, 27924024, 17202159
- RNF144A: chromatin immunoprecipitation assay, inferred by curator [GTRD, ReMap, TRED]; PMID 29126285, 27924024, 17202159
- RPL10A: chromatin immunoprecipitation assay, inferred by curator [GTRD, ReMap, TRED]; PMID 29126285, 27924024, 17202159
- RPL35: chromatin immunoprecipitation assay, inferred by curator [GTRD, ReMap, TRED]; PMID 29126285, 27924024, 17202159
- RPL6: chromatin immunoprecipitation assay, inferred by curator [GTRD, ReMap, TRED]; PMID 29126285, 27924024, 17202159
- RPS10: chromatin immunoprecipitation assay, inferred by curator [GTRD, ReMap, TRED]; PMID 29126285, 27924024, 17202159
- RUNX1: chromatin immunoprecipitation assay, inferred by curator [GTRD, ReMap, TRED]; PMID 29126285, 27924024, 17202159
- S100A9: chromatin immunoprecipitation assay, inferred by curator [GTRD, ReMap, TRED]; PMID 29126285, 27924024, 17202159
- SEC62: chromatin immunoprecipitation assay, inferred by curator [GTRD, ReMap, TRED]; PMID 29126285, 27924024, 17202159
- SH2D3C: chromatin immunoprecipitation assay, inferred by curator [GTRD, ReMap, TRED]; PMID 29126285, 27924024, 17202159
- SIM2: chromatin immunoprecipitation assay, inferred by curator [GTRD, ReMap, TRED, TRRUST]; PMID 29126285, 27924024, 11404025, 17202159, 29087512
- SLC25A21: chromatin immunoprecipitation assay, inferred by curator [GTRD, TRED]; PMID 27924024, 17202159
- SLC39A14: chromatin immunoprecipitation assay, inferred by curator [GTRD, ReMap, TRED]; PMID 29126285, 27924024, 17202159
- SMC4: chromatin immunoprecipitation assay, inferred by curator [GTRD, ReMap, TRED]; PMID 29126285, 27924024, 17202159
- SNRPB: chromatin immunoprecipitation assay, inferred by curator [GTRD, ReMap, TRED]; PMID 29126285, 27924024, 17202159
- SNRPE: chromatin immunoprecipitation assay, inferred by curator [GTRD, ReMap, TRED]; PMID 29126285, 27924024, 17202159
- SNRPF: chromatin immunoprecipitation assay, inferred by curator [GTRD, ReMap, TRED]; PMID 29126285, 27924024, 17202159
- SNRPG: chromatin immunoprecipitation assay, inferred by curator [GTRD, ReMap, TRED]; PMID 29126285, 27924024, 17202159
- SOCS2: chromatin immunoprecipitation assay, inferred by curator [GTRD, ReMap, TRED]; PMID 29126285, 27924024, 17202159
- SP1 (Sp1 transcription factor): chromatin immunoprecipitation assay, inferred by curator [GTRD, ReMap, TRED]; PMID 29126285, 27924024, 17202159
- SP3: chromatin immunoprecipitation assay, inferred by curator [GTRD, ReMap, TFactS_via_DoRothea, TRRUST]; PMID 29126285, 22761861, 18342022, 27924024, 29087512
- SPIB (Spi-B transcription factor): chromatin immunoprecipitation assay, inferred by curator [ReMap, TRED]; PMID 29126285, 17202159
- SPP1: chromatin immunoprecipitation assay, electrophoretic mobility shift assay, inferred by curator [GTRD, HTRI, ReMap]; PMID 27924024, 29126285, 22900683, 18459127
- SSRP1: chromatin immunoprecipitation assay, inferred by curator [GTRD, ReMap, TRED]; PMID 29126285, 27924024, 17202159
- TAF4B: chromatin immunoprecipitation assay, inferred by curator [GTRD, TRED]; PMID 27924024, 17202159
- TAF9: chromatin immunoprecipitation assay, inferred by curator [GTRD, ReMap, TRED]; PMID 29126285, 27924024, 17202159
- TBXAS1 (thromboxane A synthase 1): chromatin immunoprecipitation assay, inferred by curator [GTRD, ReMap, TRED]; PMID 29126285, 27924024, 17202159
- TCN2: chromatin immunoprecipitation assay, inferred by curator [GTRD, ReMap, TRED]; PMID 29126285, 27924024, 17202159
- TERF1: chromatin immunoprecipitation assay, inferred by curator [GTRD, ReMap, TRED]; PMID 29126285, 27924024, 17202159
- TERF2: chromatin immunoprecipitation assay, inferred by curator [GTRD, TRED]; PMID 27924024, 17202159
- TF: inferred by curator [TRED]; PMID 17202159
- TFAM: chromatin immunoprecipitation assay, inferred by curator [GTRD, ReMap, TRED]; PMID 29126285, 27924024, 17202159
- TGFBRAP1: chromatin immunoprecipitation assay, inferred by curator [GTRD, ReMap, TRED]; PMID 29126285, 27924024, 17202159
- TK1: chromatin immunoprecipitation assay, inferred by curator [GTRD, ReMap, TRED, TRRUST]; PMID 29126285, 1944282, 27924024, 17202159, 29087512
- TMX2: chromatin immunoprecipitation assay, inferred by curator [GTRD, ReMap, TRED]; PMID 29126285, 27924024, 17202159
- TNFRSF10A: chromatin immunoprecipitation assay, inferred by curator [GTRD, ReMap, TRED]; PMID 29126285, 27924024, 17202159
- TNFRSF10B (TNF receptor superfamily member 10b): chromatin immunoprecipitation assay, inferred by curator [GTRD, ReMap, TRED]; PMID 29126285, 27924024, 17202159
- TOP2A: chromatin immunoprecipitation assay, inferred by curator [GTRD, ReMap, TRED]; PMID 29126285, 27924024, 17202159
- TRAP1: chromatin immunoprecipitation assay, inferred by curator [GTRD, ReMap, TRED]; PMID 29126285, 27924024, 17202159
- TRHR: inferred by curator [TRED]; PMID 17202159
- TSC22D3: chromatin immunoprecipitation assay, inferred by curator [GTRD, ReMap, TRED]; PMID 29126285, 27924024, 17202159
- TSEN15: chromatin immunoprecipitation assay, inferred by curator [GTRD, ReMap, TRED]; PMID 29126285, 27924024, 17202159
- TXNDC5: chromatin immunoprecipitation assay, inferred by curator [GTRD, ReMap, TRED]; PMID 29126285, 27924024, 17202159
- UCHL1: inferred by curator [TRED]; PMID 17202159
- VAV1: chromatin immunoprecipitation assay, inferred by curator [GTRD, ReMap, TRED]; PMID 29126285, 27924024, 17202159
- VIM: chromatin immunoprecipitation assay, inferred by curator [GTRD, ReMap, TRED]; PMID 29126285, 27924024, 17202159
- WARS1: chromatin immunoprecipitation assay, inferred by curator [GTRD, ReMap, TRED]; PMID 29126285, 27924024, 17202159
- WAS: chromatin immunoprecipitation assay, inferred by curator [GTRD, ReMap, TRED, TRRUST]; PMID 29126285, 10066431, 27924024, 17202159, 29087512
- WDHD1: chromatin immunoprecipitation assay, inferred by curator [GTRD, ReMap, TRED]; PMID 29126285, 27924024, 17202159
- WT1: chromatin immunoprecipitation assay, inferred by curator [GTRD, ReMap, TRED, TRRUST]; PMID 29126285, 27924024, 18064385, 17202159, 29087512, 7559553
